Organism: Homo sapiens
Source: Gene Ontology annotations
Aspect: biological process
Evidence codes: IDA direct assay

Genes annotated directly (1):
- EIF4ENIF1 (eukaryotic translation initiation factor 4E nuclear import factor 1): involved in, IDA PMID:32354837

GO term: negative regulation of deadenylation-dependent decapping of nuclear-transcribed mRNA
Any process that stops, prevents, or reduces the frequency, rate or extent of deadenylation-dependent decapping of nuclear-transcribed mRNA.
Identifier: GO:0106289
Parent terms: is a regulation of deadenylation-dependent decapping of nuclear-transcribed mRNA; is a negative regulation of mRNA catabolic process
Regulates: negatively regulates deadenylation-dependent decapping of nuclear-transcribed mRNA
